Organism: Homo sapiens
Source: Harmonizome dataset GO Molecular Function Annotations 2015
Set type: molecular function

Genes (82):
ABCC8, ABCC9, ACTN1, ACTN2, AKAP6, AKAP9, ANK2, ANK3, CABP1, CAMK2D, CAV1, CAV3, CDH5, CHERP, CIB1, CTNNB1, DIAPH1, DLG1, FGF12, FGF13, FHL1, FKBP1A, FKBP1B, FXYD1, FYN,
GOPC, GPD1L, GRINA, HAP1, HERPUD1, HOMER1, HRC, HSP90AB1, HTT, ID2, KCND3, KCNE2, KCNE5, KCNIP1, KCNIP2, KCNIP3, KCNJ11, KCNQ1, LRRK2, LYN, NEDD4L, NOS1, PACS1, PANX1, PDE4B,
PDE4D, PHPT1, PKD1, PKD2, PKP2, PRKCSH, PYCARD, RANGRF, RIMS1, RIMS2, RIMS3, RIMS4, RNF207, RYR2, S100A10, SCN10A, SCN3B, SCN4B, SCN5A, SLC8A1, SNTA1, SRC, SRI, TCAF1, TCAF2,
TCAP, TRAPPC2, TRDN, USP10, YES1, YWHAE, YWHAH

Set: ion channel binding
Interacting selectively and non-covalently with one or more specific sites on an ion channel, a protein complex that spans a membrane and forms a water-filled channel across the phospholipid bilayer allowing selective ion transport down its electrochemical gradient. (Gene Ontology, GO_0044325)
Link: http://amigo.geneontology.org/amigo/term/GO:0044325
